Compound: avutometinib
Species: Homo sapiens
Database: Probes & Drugs

Targets (10):
- BRAF (B-Raf proto-oncogene, serine/threonine kinase): modulator; biochemical pActivity 8.09
- MAP1A (microtubule associated protein 1A): modulator
- MAP1B (microtubule associated protein 1B): modulator
- CYP2C9 (cytochrome P450 family 2 subfamily C member 9): biochemical pActivity 4.57
- MAP2K2 (mitogen-activated protein kinase kinase 2): biochemical pActivity 7.43
- MAP2K1 (mitogen-activated protein kinase kinase 1): inhibitor; biochemical pActivity 6.8; drug target
- RAF1 (Raf-1 proto-oncogene, serine/threonine kinase): inhibitor, modulator; biochemical pActivity 7.25
- ARAF (A-Raf proto-oncogene, serine/threonine kinase): modulator
- MAP3K1 (mitogen-activated protein kinase kinase kinase 1): biochemical pActivity 6.53
- MAP2K5 (mitogen-activated protein kinase kinase 5): biochemical pActivity 5.7
